Gramd3
Mus musculus, miEAA, NPInter mature

microRNAs (30):
mmu-miR-208a-3p, mmu-miR-495-3p, mmu-miR-329-3p, mmu-miR-1954, mmu-miR-697, mmu-miR-488-3p, mmu-miR-29a-3p, mmu-miR-23a-3p, mmu-miR-499-5p, mmu-miR-376c-3p, mmu-miR-335-3p, mmu-miR-376b-3p, mmu-miR-21a-3p, mmu-miR-21c, mmu-miR-27b-3p, mmu-miR-743b-3p, mmu-miR-23b-3p, mmu-miR-1192, mmu-miR-203-3p, mmu-miR-217-5p, mmu-miR-743a-3p, mmu-miR-7a-1-3p, mmu-miR-466f-3p, mmu-miR-362-3p, mmu-miR-1197-3p,
mmu-miR-302a-3p, mmu-miR-208b-3p, mmu-miR-466i-3p, mmu-miR-883a-3p, mmu-miR-674-3p
